Organism: Homo sapiens
Source: MSigDB 2026.2.Hs, Human Phenotype Ontology

Members (13):
- ALDOA (aldolase, fructose-bisphosphate A)
- COMP (cartilage oligomeric matrix protein)
- GYS1 (glycogen synthase 1)
- HADHA (hydroxyacyl-CoA dehydrogenase trifunctional multienzyme complex subunit alpha)
- HADHB (hydroxyacyl-CoA dehydrogenase trifunctional multienzyme complex subunit beta)
- LAMP2 (lysosome associated membrane protein 2)
- MT-TE (mitochondrially encoded tRNA glutamic acid)
- PNPLA2 (patatin like domain 2, triacylglycerol lipase)
- SDHA (succinate dehydrogenase complex flavoprotein subunit A)
- SDHAF1 (succinate dehydrogenase complex assembly factor 1)
- SDHB (succinate dehydrogenase complex iron sulfur subunit B)
- SDHD (succinate dehydrogenase complex subunit D)
- TAFAZZIN (tafazzin, phospholipid-lysophospholipid transacylase)

Gene set: HP_SKELETAL_MYOPATHY
Skeletal myopathy
Exact source: HP:0003756
